L-cystine transmembrane transporter activity
Escherichia coli K-12, Gene Ontology annotations

Enables the transfer of L-cystine from one side of a membrane to the other.

Identifier: GO:0015184
Parent terms: is a sulfur amino acid transmembrane transporter activity; is a L-amino acid transmembrane transporter activity; is a modified amino acid transmembrane transporter activity
Aspect: molecular function
Evidence codes: EXP inferred from experiment; IBA biological aspect of ancestor; IDA direct assay; IGI genetic interaction; IMP mutant phenotype; NAS non-traceable author statement

Genes annotated directly (4):
- tcyJ (cystine ABC transporter periplasmic binding protein): enables, IDA PMID:25139244; EXP PMID:26350134; IDA PMID:26350134
- tcyL (cystine ABC transporter membrane subunit): enables, IDA PMID:25139244; IDA PMID:26350134; IGI with EcoCyc:G6934 PMID:26350134; IBA
- tcyN (cystine ABC transporter ATP binding subunit): enables, IDA PMID:25139244; IDA PMID:26350134
- tcyP (cystine/sulfocysteine:cation symporter): enables, IDA PMID:25139244; IMP PMID:25139244; EXP PMID:26350134; IDA PMID:26350134; 1 more

Complexes and other annotated entities (1):
- L-cystine ABC transporter complex: enables, NAS PMID:25139244
